Organism: Mus musculus
Source: miEAA, GO Annotations indirect mature

microRNAs (34):
- mmu-miR-1195
- mmu-miR-124-3p
- mmu-miR-125b-5p
- mmu-miR-126a-3p
- mmu-miR-129-5p
- mmu-miR-139-5p
- mmu-miR-1894-5p
- mmu-miR-1962
- mmu-miR-1a-3p
- mmu-miR-206-3p
- mmu-miR-3082-5p
- mmu-miR-3089-5p
- mmu-miR-3113-5p
- mmu-miR-324-5p
- mmu-miR-326-3p
- mmu-miR-335-3p
- mmu-miR-344g-3p
- mmu-miR-3470a
- mmu-miR-377-3p
- mmu-miR-466d-5p
- mmu-miR-466h-5p
- mmu-miR-466i-5p
- mmu-miR-466j
- mmu-miR-466k
- mmu-miR-466l-5p
- mmu-miR-466m-5p
- mmu-miR-466n-5p
- mmu-miR-485-5p
- mmu-miR-654-3p
- mmu-miR-669m-5p
- mmu-miR-742-3p
- mmu-miR-760-3p
- mmu-miR-804
- mmu-miR-879-5p

microRNA set: mesenchymal to epithelial transition (GO:0060231)
